Organism: Caenorhabditis elegans
Source: Gene Ontology annotations
Aspect: biological process
Evidence codes: IMP mutant phenotype

Genes annotated directly (1):
- brc-2 (DNA repair protein brc-2): involved in, IMP PMID:15798199

GO term: meiotic DNA recombinase assembly
During meiosis, the aggregation, arrangement and bonding together of strand exchange proteins (recombinases) to form higher order oligomers on single-stranded DNA.
Identifier: GO:0000707
Parent terms: is a DNA recombinase assembly; is a meiosis I cell cycle process
